Organism: Sus scrofa
Source: Gene Ontology annotations
Aspect: biological process
Evidence codes: IEA electronic annotation

Genes annotated directly (1):
- EIF2AK4 (eukaryotic translation initiation factor 2 alpha kinase 4): involved in, IEA

Further genes annotated to more specific terms (42):
- ATF2 (activating transcription factor 2)
- ATF3 (activating transcription factor 3)
- ATF4 (activating transcription factor 4)
- ATXN3 (ataxin 3)
- CASTOR1 (cytosolic arginine sensor for mTORC1 subunit 1)
- CDKN1A (cyclin dependent kinase inhibitor 1A)
- CEP192 (centrosomal protein 192)
- DEPDC5 (DEP domain containing 5, GATOR1 subcomplex subunit)
- EIF2AK3 (eukaryotic translation initiation factor 2 alpha kinase 3)
- EIF2S1 (eukaryotic translation initiation factor 2 subunit alpha)
- FAS (Fas cell surface death receptor)
- FLCN (folliculin)
- GCN1 (GCN1 activator of EIF2AK4)
- GPR155 (G protein-coupled receptor 155)
- IMPACT (impact RWD domain protein)
- ITFG2 (integrin alpha FG-GAP repeat containing 2)
- KICS2 (KICSTOR subunit 2)
- KPTN (kaptin, actin binding protein)
- LARS1 (leucyl-tRNA synthetase 1)
- MAP3K5 (mitogen-activated protein kinase kinase kinase 5)
- MAPK3 (mitogen-activated protein kinase 3)
- MTOR (mechanistic target of rapamycin kinase)
- NPRL2 (NPR2 like, GATOR1 complex subunit)
- NPRL3 (NPR3 like, GATOR1 complex subunit)
- RNF152 (ring finger protein 152)
- RNF167 (ring finger protein 167)
- RRAGA (Ras related GTP binding A)
- RRAGB (Ras related GTP binding B)
- RRAGC (Ras related GTP binding C)
- RRAGD (Ras related GTP binding D)
- SAMTOR (S-adenosylmethionine sensor upstream of mTORC1)
- SAR1A (secretion associated Ras related GTPase 1A)
- SAR1B (secretion associated Ras related GTPase 1B)
- SESN1 (sestrin 1)
- SESN2 (sestrin 2)
- SESN3 (sestrin 3)
- SH3GLB1 (SH3 domain containing GRB2 like, endophilin B1)
- SZT2 (SZT2 subunit of KICSTOR complex)
- TFEB (transcription factor EB)
- TRIM32 (tripartite motif containing 32)
- WDR24 (WD repeat domain 24)
- WDR59 (WD repeat domain 59)

GO term: response to amino acid starvation
Any process that results in a change in state or activity of a cell or an organism (in terms of movement, secretion, enzyme production, gene expression, etc.) as a result of deprivation of amino acids.
Identifier: GO:1990928
Parent terms: is a response to starvation
Child terms with annotated genes: cellular response to amino acid starvation (43)
